Gene list: krt1
Organism: Homo sapiens
Source: Harmonizome dataset GeneRIF Biological Term Annotations
Set type: biological term
Association: gene-biological term associations from literature-supported statements describing functions of genes
Measurement: association by literature curation
keratin 1, type II. The protein encoded by this gene is a member of the keratin gene family. The type II cytokeratins consist of basic or neutral proteins which are arranged in pairs of heterotypic keratin chains coexpressed during differentiation of simple and stratified epithelial tissues. This type II cytokeratin is specifically expressed in the spinous and granular layers of the epidermis with family member KRT10 and mutations in these genes have been associated with bullous congenital ichthyosiform erythroderma. The type II cytokeratins are clustered in a region of chromosome 12q12-q13. [provided by RefSeq, Jul 2008] (NCBI Entrez Gene Database, 3848)

Genes (3):
IL18 KRT1 KRT10
